GO term: basic amino acid transmembrane transporter activity
Species: Caenorhabditis elegans
Database: Gene Ontology annotations
Description: Enables the transfer of basic amino acids from one side of a membrane to the other. Basic amino acids have side chains with a positive charge at pH 7.3.
Identifier: GO:0015174
Synonyms: basic amino acid permease activity
Parent terms: is a amino acid transmembrane transporter activity
Child terms with annotated genes: high-affinity basic amino acid transmembrane transporter activity (1); L-lysine transmembrane transporter activity (2); L-arginine transmembrane transporter activity (3)
Aspect: molecular function
Evidence codes: IEA electronic annotation

Genes annotated directly (1):
- laat-1 (Lysosomal amino acid transporter 1): enables, IEA

Further genes annotated to more specific terms (2):
F23F1.6, slc-25A29
